Disease: congenital disorder of glycosylation Id
Species: Xenopus tropicalis
Database: Alliance of Genome Resources disease annotations
Description: A congenital disorder of glycosylation I that is characterized by severe neurologic involvement associated with dysmorphism and visual impairment and has material basis in homozygous or compound heterozygous mutation in the ALG3 gene on chromosome 3q27.
Identifier: DOID:0080556
Synonyms: ALG3-CONGENITAL DISORDER OF GLYCOSYLATION; ALG3-RELATED CONDITION; carbohydrate-deficient glycoprotein syndrome, type 4; CARBOHYDRATE-DEFICIENT GLYCOPROTEIN SYNDROME, TYPE IV; CDG1D; CDG Id
Parent terms: is a congenital disorder of glycosylation type I; is a autosomal recessive disease
Evidence codes: IEA electronic annotation

Associated genes (1):
- alg3 (ALG3, alpha-1,3- mannosyltransferase): implicated via orthology, IEA based on ALG3 (Hsa), ALG3 (Sce)
